Gene list: Triprolidine
Species: Homo sapiens
Database: Harmonizome dataset CTD Gene-Chemical Interactions
Link: http://ctdbase.org/detail.go?type=chem&acc=D014311
Set type: chemical
Association: gene-chemical associations by manual literature curation
Measurement: association by literature curation

Genes (11):
CD14 CD40 CXCL8 HRH1 ITGA4 ITGAX LRP1 NGF NTF3 PTPRC TH
